Set: ADGRD1 IDG GPCR ARCHS4 coexpression
Species: Homo sapiens
Database: Enrichr library ARCHS4 IDG Coexp
Set type: genes whose expression correlates most with the named gene across public RNA-seq samples
Resource: http://amp.pharm.mssm.edu/archs4

Genes (299):
AFP, KCNV1, FKBP9, RP11-574M7.1, CCDC122, HTN1, IGFL4, PRDM7, LEAP2, PTPRM, ADAMTSL3, FGG, WHAMMP3, CALHM5, SLC5A5, FBLN5, SHC4, DAB2, TCF21, PEAK1, SUMF1, CCDC144A, IGFBP4, SLFN12L, ASB3,
STK33, RP11-484L7.2, CTD-2554C21.2, RP11-124L9.2, GXYLT2, REXO1L1P, ACKR4, DDR2, ZNF670-ZNF695, KIAA2012, ARSL, TBX5, SULT1C5P, CCSER1, GAS6, HLA-L, RP11-453N18.1, CYP3A5, OSR2, CAPS2, LDHAL6CP, GLIPR1L2, TMC2, LTBP4, CYBRD1,
PCDHGA12, LAMA2, ASB4, GOLGA2P5, CCDC125, ERVW-1, ZNF37BP, ANKRD20A3P, COL6A2, CPXM2, HEG1, DYNAP, NOPCHAP1, VASN, C4BPB, TMEM119, DCN, WDPCP, TEX9, INMT, ACOT11, EPAS1, DCC, PDGFRB, SLIT3,
AKR1B15, CYB5R5, HTRA4, MS4A18, AP002962.1, SLC22A25, IRAG1, FAM241A, XAF1, ARHGAP28, BDKRB2, SMLR1, PRELP, MEDAG, C1R, APOA2, GGNBP1, LOX, ABI3BP, CFAP69, LRRN4CL, FBLN2, ALPK1, DDHD1, EFEMP2,
LMO7, CTD-2206N4.4, COL6A1, SNED1, AOPEP, MFAP4, LCT, TRAPPC3L, FMO5, USP53, ZNF280D, UNC80, SSC5D, IL6ST, PRRX2, ZC3H11D, ASPA, LHFPL5, MXRA8, FRK, MYORG, SERPING1, TMEM212, FCRL5, EFCAB6,
ALG11, FZD4, RP11-749H20.3, CREB3L1, FBLN1, PTGIS, C1S, CPZ, TEX35, LGSN, RECK, CTSK, APOA1, ADAM33, LRRC32, REDIC1, RP11-381O7.3, KYNU, RDH16, LOXL1, PCYOX1, CCDC80, QSOX1, MYL9, APOL4,
BMS1P17, LAMB2, NXNL2, RP11-455G16.1, TIGD1, CYB5R4, ANKRD20A19P, DLC1, POTEC, SPTLC3, PSG5, SPATA6L, RP11-308D16.2, TTC7B, CYP46A1, EFHC1, CCDC83, FAM114A1, EFCAB12, SBSPON, CLN5, LRP1, ADCY10, SVEP1, HSD17B2,
GPR137C, GSTM2, ANGPTL2, FAM228B, CEMIP, UTS2B, HSPB6, TBXT, OLFML1, TOGARAM2, ADM, THBS2, SLC30A10, TWIST2, MMP2, RP11-536C10.3, OR2A9P, TNS1, CD248, AKR1D1, TPH2, RP11-403P17.5, MXRA5, ZNF471, MIPOL1,
OLA1P3, EPPIN, EFCAB3, CECR7, CRISPLD2, GDF10, GREM1, DRAM1, TCAF2, GADL1, TIMP2, AL023806.1, PCOLCE, KIAA1328, MRC2, INTU, ZDHHC15, RP5-1063M23.3, MRGPRF, B4GALNT2, LINC02898, FBXO15, PGM5, EHD2, SZT2,
NFATC4, CCDC169, WTIP, ALDH6A1, RP11-646I6.3, FBXO24, TFPI, SSUH2, WNT2, FSIP2, ROCK1P1, SCARA5, MYLK, FAM20A, COL16A1, DNM1P51, ZNF37A, LAMA4, ISLR, CTD-2311M21.2, PLPP3, INO80C, KANK2, LMOD1, FGF13,
SRD5A1, NPAP1, GNRH2, DELEC1, KCNE4, ABCA9, TMEM182, CACNA1C, ADGRA2, SCN7A, GALR1, AC008072.1, FOXD4L5, SOD3, RP11-903H12.5, OR11A1, APOC3, FMO2, RPAP2, SOAT2, FMO1, TNS2, TTC34, ZSCAN30, RP1-76C18.1,
FGF7, IL1R1, MTRFR, ADAM32, ITGBL1, VTN, LTBP2, FMOD, SHISA9, GOLGA2P11, ACY3, PLA2G12B, STARD9, FAM47E, RP11-9J18.1, GAS1, MYLK3, ABCA6, THSD4, ALPK2, AC024560.3, ANKRD20A5P, ADAMTS8, TNXB
